Nr2c2
Mus musculus, miEAA, NPInter mature

microRNAs (8):
mmu-miR-1193-3p, mmu-miR-199a-3p, mmu-miR-199b-3p, mmu-miR-20a-3p, mmu-miR-218-5p, mmu-miR-296-5p, mmu-miR-450b-3p, mmu-miR-7002-3p
